CDK9 (cyclin dependent kinase 9)
Homo sapiens, KEA3, HIPPIE library

Content: binding partners from HIPPIE

Interacting proteins (340):
ABCD3, ABCF2, ACACA, ACTL6A, AFF1, AFF3, AFF4, AHSA1, AIFM1, AIP, ALDH1B1, ANKRD30A, ANXA2, AR, ARAF, ARF4, ARHGAP17, ARID3B, ARNT, ASNS, ATAD3A, ATM, ATP1A1, ATP2A2, ATP5F1A,
ATP5F1B, ATP5F1C, ATP6V1H, ATR, ATRIP, BAG2, BARD1, BCL10, BMPR1A, BRCA1, BRD4, BRDT, C1QBP, CAD, CAMK1, CASK, CCDC120, CCDC6, CCDC87, CCNH, CCNK, CCNT1, CCNT2, CCT2, CCT3,
CCT4, CCT5, CCT6A, CCT7, CCT8, CDC34, CDC37, CDC42BPA, CDC5L, CDC7, CDC73, CDK12, CDK15, CDK19, CDK5R1, CDK7, CDK8, CDK9, CENPA, CIT, CKAP5, CLSPN, COMT, COPB2, CSK,
CSNK1A1, CSNK2A1, CTDP1, CTDSPL, CTNNB1, CTR9, CTSD, CUL1, DCD, DDX21, DDX5, DHX30, DLD, DNAJA1, DNAJA2, DNAJB12, DNM2, DPF2, DTYMK, EAF1, EEF1A1, EEF1A2, EFTUD2, EGLN3, ELAVL1,
ELL, ELL2, ELL3, ESR2, EWSR1, EXOSC5, FBXL19, FBXO25, FGFR1, FGFR2, FGFR4, FGR, FKBP5, FUS, GANAB, GATA6, GFAP, GFPT1, GNB2, GRN, GSS, GTF2F1, H2BC21, HDAC4, HEXIM1,
HEXIM2, HIF1A, HINT1, HLTF, HNRNPA0, HNRNPA1, HNRNPA2B1, HNRNPD, HNRNPH3, HNRNPK, HNRNPR, HNRNPU, HRNR, HSP90AA1, HSP90AB1, HSPA2, HSPA5, HSPA6, HSPA8, HSPA9, HSPD1, HTATSF1, HUWE1, IARS1, IDH3B,
IGF2BP1, IGF2BP2, IL6ST, ILF2, ILKAP, IMMT, IQGAP1, IRS4, JMJD6, KLC4, LANCL2, LARP7, LGALS3BP, MAP2K2, MAP2K3, MARS1, MATR3, MBP, MCCC1, MCCC2, MDFIC, MDM2, MED1, MED12, MED21,
MED26, MED28, MEPCE, METTL3, MLH1, MLLT1, MLLT3, MRPS27, MSH2, MSL1, MSL2, MYBL2, MYC, MYH10, MYO1D, NBN, NEFH, NFKB1, NHERF1, NOP58, NR2E3, NSUN2, NUFIP1, OPA1, OXSR1,
P4HA1, P4HB, PAF1, PAXIP1, PC, PCBP1, PCBP2, PCCA, PCCB, PDHA1, PELO, PHGDH, PICALM, PIN1, PJA2, PLEC, PMS1, POLR2A, PPM1A, PPM1B, PPP1CC, PPP2R1A, PPP5C, PRDX2, PRKDC,
PRSS3, PSMC5, PSMD2, PSMD3, PSMD4, RAD21, RB1, RBBP7, RBM39, RCHY1, RCN2, RELA, RFC3, RFC4, RMND5B, RNF20, RNF40, RPL22, RPL23, RPL23A, RPL24, RPL27A, RPL35, RPL36A, RPL37A,
RPL4, RPLP2, RPN1, RPN2, RPS11, RPS13, RPS14, RPS15A, RPS2, RPS20, RPS23, RPS24, RPS26, RPS27, RPS27L, RPS3, RPS3A, RPS4X, RPS5, RUVBL2, S100A8, SART3, SEC31A, SERPINH1, SETD1B,
SHROOM3, SIRT7, SKIC2, SKP1, SKP2, SLC25A1, SLC25A22, SLC25A3, SLC25A5, SMAD1, SMAD2, SMAD3, SMC2, SMC3, SMC4, SNW1, SQSTM1, SRCAP, STAT3, STIP1, STK26, STK36, STK4, SUMO2, SUPT16H,
SUPT5H, SYNCRIP, TAF7, TAL1, TARDBP, TAT, TBCB, TCEA1, TCP1, TERF1, TERF2, TFG, TGFB1, TP53, TPR, TRAF2, TRAP1, TRIM14, TRIM28, TRIM33, TRIP12, TUBA1C, TUBB3, TUBB4B, TUBB6,
TUFM, TWIST1, UBE2A, UBE2L6, UBE2S, UBL4A, UBR5, ULK1, UNC45A, VIM, XRCC3, YBX1, YES1, ZC3H13, ZMYM6
